Vascular Endothelial Growth Factor Receptor 2 Binding (GO:0043184)
Homo sapiens, Enrichr library GO Molecular Function 2026

Set type: genes annotated to a Gene Ontology molecular function
Resource: http://www.geneontology.org/

Genes (9):
- CADM4 (cell adhesion molecule 4)
- CCDC88A (coiled-coil and HOOK domain protein 88A)
- CDH5 (cadherin 5)
- DAB2IP (DAB2 interacting protein)
- GREM1 (gremlin 1, DAN family BMP antagonist)
- ITGA5 (integrin subunit alpha 5)
- ITGB3 (integrin subunit beta 3)
- PDCL3 (phosducin like 3)
- VEGFA (vascular endothelial growth factor A)
